Gene set: PMC5974295-41467 2018 4524 MOESM6 ESM.xlsx-vol1-anergic Sign Up
Species: Homo sapiens
Database: Enrichr library Rummagene signatures
Study: PMC5974295
Set type: gene sets mined from supplementary tables of open-access papers
Resource: https://rummagene.com/

Labelled up (148):
- ACTG2 (actin gamma 2, smooth muscle)
- ADCK5 (aarF domain containing kinase 5)
- AKAP7 (A-kinase anchoring protein 7)
- ANKRD42 (ankyrin repeat domain 42)
- ARFGEF3 (ARFGEF family member 3)
- ARHGAP20 (Rho GTPase activating protein 20)
- ARHGAP24 (Rho GTPase activating protein 24)
- ASB3 (ankyrin repeat and SOCS box containing 3)
- ATP6V1G1 (ATPase H+ transporting V1 subunit G1)
- B3GNT2 (UDP-GlcNAc:betaGal beta-1,3-N-acetylglucosaminyltransferase 2)
- BHLHE40 (basic helix-loop-helix family member e40)
- BIRC8 (baculoviral IAP repeat containing 8)
- BMPR2 (bone morphogenetic protein receptor type 2)
- CAPN11 (calpain 11)
- CAPN3 (calpain 3)
- CCDC163 (CCDC163 homolog)
- CCDC88A (coiled-coil and HOOK domain protein 88A)
- CD200R1 (CD200 receptor 1)
- CD200R1L (CD200 receptor 1 like)
- CD38 (CD38 molecule)
- CD83 (CD83 molecule)
- CELF3 (CUGBP Elav-like family member 3)
- CENPW (centromere protein W)
- CEP85L (centrosomal protein 85L)
- CFHR1 (complement factor H related 1)
- CFHR2 (complement factor H related 2)
- CHST11 (carbohydrate sulfotransferase 11)
- COA5 (cytochrome c oxidase assembly factor 5)
- COL4A4 (collagen type IV alpha 4 chain)
- COLQ (collagen like tail subunit of asymmetric acetylcholinesterase)
- COMMD3 (COMM domain containing 3)
- CYP4B1 (cytochrome P450 family 4 subfamily B member 1)
- DSCAM (DS cell adhesion molecule)
- DST (dystonin)
- DYNC2I1 (dynein 2 intermediate chain 1)
- EBI3 (Epstein-Barr virus induced 3)
- EDN2 (endothelin 2)
- EMC2 (ER membrane protein complex subunit 2)
- EOMES (eomesodermin)
- FAM151A (family with sequence similarity 151 member A)
- FAM216A (family with sequence similarity 216 member A)
- FERMT2 (FERM domain containing kindlin 2)
- FIBCD1 (fibrinogen C domain containing 1)
- FYRD1 (FYRN and FYRC domains INO80 complex interactor 1)
- GPHN (gephyrin)
- GPR137 (G protein-coupled receptor 137)
- GPR75-ASB3 (GPR75-ASB3 readthrough)
- GSAP (gamma-secretase activating protein)
- GSTM1 (glutathione S-transferase mu 1)
- GSTM5 (glutathione S-transferase mu 5)
- HPN (hepsin)
- HPX (hemopexin)
- IL18 (interleukin 18)
- IL23A (interleukin 23 subunit alpha)
- ING4 (inhibitor of growth family member 4)
- ITGA4 (integrin subunit alpha 4)
- ITGA9 (integrin subunit alpha 9)
- ITGB3BP (integrin subunit beta 3 binding protein)
- ITM2A (integral membrane protein 2A)
- KCNA10 (potassium voltage-gated channel subfamily A member 10)
- KCNIP2 (potassium voltage-gated channel interacting protein 2)
- KCNJ14 (potassium inwardly rectifying channel subfamily J member 14)
- KIFC3 (kinesin family member C3)
- LAD1 (ladinin 1)
- LCLAT1 (lysocardiolipin acyltransferase 1)
- LCP2 (lymphocyte cytosolic protein 2)
- LIMS1 (LIM zinc finger domain containing 1)
- LRRC30 (leucine rich repeat containing 30)
- LTA (lymphotoxin alpha)
- LYSMD2 (LysM domain containing 2)
- MAN1C1 (mannosidase alpha class 1C member 1)
- MARCKS (myristoylated alanine rich protein kinase C substrate)
- MRPL27 (mitochondrial ribosomal protein L27)
- MRPL45 (mitochondrial ribosomal protein L45)
- MYO1E (myosin IE)
- MYRFL (myelin regulatory factor like)
- NEK8 (NIMA related kinase 8)
- NOD1 (nucleotide binding oligomerization domain containing 1)
- NPEPPS (aminopeptidase puromycin sensitive)
- NRN1 (neuritin 1)
- NUDT16L1 (nudix hydrolase 16 like 1)
- OCIAD2 (OCIA domain containing 2)
- OMG (oligodendrocyte myelin glycoprotein)
- OSBPL6 (oxysterol binding protein like 6)
- PAIP2 (poly(A) binding protein interacting protein 2)
- PALB2 (partner and localizer of BRCA2)
- PBXIP1 (PBX homeobox interacting protein 1)
- PDCD1LG2 (programmed cell death 1 ligand 2)
- PDRG1 (p53 and DNA damage regulated 1)
- PGAP3 (post-GPI attachment to proteins phospholipase 3)
- PLA2G4F (phospholipase A2 group IVF)
- PLXDC2 (plexin domain containing 2)
- PLXNA2 (plexin A2)
- PLXNA3 (plexin A3)
- PPID (peptidylprolyl isomerase D)
- PPIP5K2 (diphosphoinositol pentakisphosphate kinase 2)
- PRELID2 (PRELI domain containing 2)
- PREP (prolyl endopeptidase)
- PTPRB (protein tyrosine phosphatase receptor type B)
- RALBP1 (ralA binding protein 1)
- RARG (retinoic acid receptor gamma)
- RBM5 (RNA binding motif protein 5)
- RFLNA (refilin A)
- RGS16 (regulator of G protein signaling 16)
- RIDA (reactive intermediate imine deaminase A)
- RPH3A (rabphilin 3A)
- RPS15 (ribosomal protein S15)
- RYR2 (ryanodine receptor 2)
- SCMH1 (Scm polycomb group protein homolog 1)
- SEMA4C (semaphorin 4C)
- SERP1 (stress associated endoplasmic reticulum protein 1)
- SERPINC1 (serpin family C member 1)
- SFTPC (surfactant protein C)
- SLAMF1 (signaling lymphocytic activation molecule family member 1)
- SLC22A15 (solute carrier family 22 member 15)
- SLC24A2 (solute carrier family 24 member 2)
- SLC35B3 (solute carrier family 35 member B3)
- SLC36A4 (solute carrier family 36 member 4)
- SLC52A1 (solute carrier family 52 member 1)
- SLC52A2 (solute carrier family 52 member 2)
- SLC9B2 (solute carrier family 9 member B2)
- SMPDL3B (sphingomyelin phosphodiesterase acid like 3B)
- SOX4 (SRY-box transcription factor 4)
- SPDL1 (spindle apparatus coiled-coil protein 1)
- SPTB (spectrin beta, erythrocytic)
- ST8SIA4 (ST8 alpha-N-acetyl-neuraminide alpha-2,8-sialyltransferase 4)
- STARD3NL (STARD3 N-terminal like)
- STX11 (syntaxin 11)
- SUOX (sulfite oxidase)
- SWT1 (SWT1 RNA endoribonuclease homolog)
- SYTL2 (synaptotagmin like 2)
- TGFBR1 (transforming growth factor beta receptor 1)
- TMEM121B (transmembrane protein 121B)
- TMEM179B (transmembrane protein 179B)
- TMEM263 (transmembrane protein 263)
- TMTC4 (transmembrane O-mannosyltransferase targeting cadherins 4)
- TNFSF4 (TNF superfamily member 4)
- TNFSF9 (TNF superfamily member 9)
- TRAM1L1 (translocation associated membrane protein 1 like 1)
- TRAM2 (translocation associated membrane protein 2)
- UFSP1 (UFM1 specific peptidase 1)
- UPF3B (UPF3B regulator of nonsense mediated mRNA decay)
- USP11 (ubiquitin specific peptidase 11)
- VIPR2 (vasoactive intestinal peptide receptor 2)
- VWA5A (von Willebrand factor A domain containing 5A)
- WHRN (whirlin)
- WSB1 (WD repeat and SOCS box containing 1)
- XIAP (X-linked inhibitor of apoptosis)
